Gene group: Histone pre-mrna cleavage complex (HCC)
Species: Drosophila melanogaster
Database: FlyBase gene groups
Identifier: FBgg0000615
Parent terms: subgroup of Histone mrna 3' end processing factors (HPF)

Members (10):
Clp, Cpsf100, Cpsf160, Cpsf73, CstF50, CstF64, Fip1, su(f), Sym, Wdr33
